Organism: Homo sapiens
Source: Enrichr library BioPlex 2017
Set type: proteins that physically interact with the named protein or belong to its complex
Resource: http://bioplex.hms.harvard.edu/

Genes (18):
HNRNPF SLC4A1AP PPP2R2C ZCCHC8 SF3A3 EXOSC3 SF3B1 EXOSC7 HTATSF1 EXOSC8 PPP2R2D ZC3H18 PLOD1 SF3B2 C1D LUC7L MTREX EXOSC1

Gene set: RBM7
